# Plasmacytoid Dc (id:510)

Organism: Homo sapiens
Source: Enrichr library HuBMAP ASCT plus B augmented w RNAseq Coexpression
Set type: marker genes of a cell type
Resource: https://hubmapconsortium.github.io/ccf-asct-reporter/

Genes (109):
- ALOX5AP (arachidonate 5-lipoxygenase activating protein)
- AOAH (acyloxyacyl hydrolase)
- ARHGAP30 (Rho GTPase activating protein 30)
- ARHGAP9 (Rho GTPase activating protein 9)
- BIN2 (bridging integrator 2)
- CCDC50 (coiled-coil domain containing 50)
- CCL4 (C-C motif chemokine ligand 4)
- CCR1 (C-C motif chemokine receptor 1)
- CCR2 (C-C motif chemokine receptor 2)
- CCR5 (C-C motif chemokine receptor 5)
- CD180 (CD180 molecule)
- CD244 (CD244 molecule)
- CD300A (CD300a molecule)
- CD300LB (CD300 molecule like family member b)
- CD300LF (CD300 molecule like family member f)
- CD37 (CD37 molecule)
- CD48 (CD48 molecule)
- CD52 (CD52 molecule)
- CD53 (CD53 molecule)
- CD79B (CD79b molecule)
- CD86 (CD86 molecule)
- CSF2RB (colony stimulating factor 2 receptor subunit beta)
- CTSS (cathepsin S)
- CYBB (cytochrome b-245 beta chain)
- CYTH4 (cytohesin 4)
- CYTIP (cytohesin 1 interacting protein)
- DOK2 (docking protein 2)
- EVI2B (ecotropic viral integration site 2B)
- FCER1G (Fc epsilon receptor Ig)
- FCER2 (Fc epsilon receptor II)
- FCGR2B (Fc gamma receptor IIb)
- FGD2 (FYVE, RhoGEF and PH domain containing 2)
- FGL2 (fibrinogen like 2)
- FGR (FGR proto-oncogene, Src family tyrosine kinase)
- GAPT (GRB2 binding adaptor protein, transmembrane)
- GMFG (glia maturation factor gamma)
- GPR132 (G protein-coupled receptor 132)
- GPR183 (G protein-coupled receptor 183)
- GPR65 (G protein-coupled receptor 65)
- GZMB (granzyme B)
- HCK (HCK proto-oncogene, Src family tyrosine kinase)
- HCLS1 (hematopoietic cell-specific Lyn substrate 1)
- HLA-DPA1 (major histocompatibility complex, class II, DP alpha 1)
- HLA-DPB1 (major histocompatibility complex, class II, DP beta 1)
- HLA-DRA (major histocompatibility complex, class II, DR alpha)
- IGHD (immunoglobulin heavy constant delta)
- IGHM (immunoglobulin heavy constant mu)
- IGKC (immunoglobulin kappa constant)
- IGLC2 (immunoglobulin lambda constant 2)
- IL10RA (interleukin 10 receptor subunit alpha)
- IL16 (interleukin 16)
- IL2RG (interleukin 2 receptor subunit gamma)
- IL3RA (interleukin 3 receptor subunit alpha)
- IRF7 (interferon regulatory factor 7)
- IRF8 (interferon regulatory factor 8)
- ITGAL (integrin subunit alpha L)
- ITGAX (integrin subunit alpha X)
- ITGB2 (integrin subunit beta 2)
- JAML (junction adhesion molecule like)
- JCHAIN (joining chain of multimeric IgA and IgM)
- LAPTM5 (lysosomal protein transmembrane 5)
- LGALS9 (galectin 9)
- LILRA1 (leukocyte immunoglobulin like receptor A1)
- LILRA4 (leukocyte immunoglobulin like receptor A4)
- LILRB1 (leukocyte immunoglobulin like receptor B1)
- LILRB2 (leukocyte immunoglobulin like receptor B2)
- LRRC25 (leucine rich repeat containing 25)
- LSP1 (lymphocyte specific protein 1)
- LY86 (lymphocyte antigen 86)
- MNDA (myeloid cell nuclear differentiation antigen)
- MPEG1 (macrophage expressed 1)
- MS4A1 (membrane spanning 4-domains A1)
- MS4A7 (membrane spanning 4-domains A7)
- MYO1F (myosin IF)
- MYO1G (myosin IG)
- NAPSB (napsin B aspartic peptidase (pseudogene))
- NCF1 (neutrophil cytosolic factor 1)
- NCF1B (neutrophil cytosolic factor 1B (pseudogene))
- NCF1C (neutrophil cytosolic factor 1C (pseudogene))
- NCF2 (neutrophil cytosolic factor 2)
- NCF4 (neutrophil cytosolic factor 4)
- NCKAP1L (NCK associated protein 1 like)
- NKG7 (natural killer cell granule protein 7)
- P2RY10 (P2Y receptor family member 10)
- PARVG (parvin gamma)
- PLAC8 (placenta associated 8)
- PLD4 (phospholipase D family member 4)
- PLEK (pleckstrin)
- PTPRC (protein tyrosine phosphatase receptor type C)
- RASAL3 (RAS protein activator like 3)
- RNASE6 (ribonuclease A family member 6)
- SASH3 (SAM and SH3 domain containing 3)
- SELL (selectin L)
- SELPLG (selectin P ligand)
- SLAMF1 (signaling lymphocytic activation molecule family member 1)
- SLAMF7 (SLAM family member 7)
- SNX20 (sorting nexin 20)
- SPI1 (Spi-1 proto-oncogene)
- TAGAP (T cell activation RhoGTPase activating protein)
- TIPE2 (TNF alpha induced protein 8 like 2)
- TLR1 (toll like receptor 1)
- TLR7 (toll like receptor 7)
- TLR8 (toll like receptor 8)
- TNFRSF1B (TNF receptor superfamily member 1B)
- TRAF3IP3 (TRAF3 interacting protein 3)
- TYROBP (transmembrane immune signaling adaptor TYROBP)
- UGCG (UDP-glucose ceramide glucosyltransferase)
- VNN2 (vanin 2)
- WDFY4 (WDFY family member 4)
